Relations of Homo sapiens FAM89A in curated interaction databases, through Pathway Commons

FAM89A interacts with CDC42 (BioGRID) [PMID 35271311]; CDC42BPB (BioGRID) [PMID 35271311]; TOP3B (BioGRID) [PMID 35748872]; UBXN2B (IntAct/BioGRID) [PMID 28514442, 33961781].